microRNA set: CNDP1
Species: Homo sapiens
Database: miEAA, NPInter mature

microRNAs (18):
hsa-miR-326, hsa-miR-1287-5p, hsa-miR-578, hsa-miR-296-3p, hsa-miR-3162-5p, hsa-miR-516b-3p, hsa-miR-223-3p, hsa-miR-1299, hsa-miR-219a-2-3p, hsa-miR-330-3p, hsa-miR-518c-3p, hsa-miR-1275, hsa-miR-1324, hsa-miR-339-3p, hsa-miR-3145-3p, hsa-miR-3138, hsa-miR-181b-5p, hsa-miR-181d-5p
